Organism: Homo sapiens
Source: HGNC gene groups

Members (28):
- CD163 (CD163 molecule)
- CD163L1 (CD163 molecule like 1)
- CD5 (CD5 molecule)
- CD5L (CD5 molecule like)
- CD6 (CD6 molecule)
- CFI (complement factor I)
- CORIN (corin, serine peptidase)
- DMBT1 (deleted in malignant brain tumors 1)
- HHIPL1 (HHIP like 1)
- HPN (hepsin)
- LGALS3BP (galectin 3 binding protein)
- LOXL2 (lysyl oxidase like 2)
- LOXL3 (lysyl oxidase like 3)
- LOXL4 (lysyl oxidase like 4)
- MARCO (macrophage receptor with collagenous structure)
- MSR1 (macrophage scavenger receptor 1)
- PGBD1 (piggyBac transposable element derived 1)
- PRSS12 (serine protease 12)
- SCARA5 (scavenger receptor class A member 5)
- SCART1 (scavenger receptor family member expressed on T cells 1)
- SSC4D
- SSC5D
- TMPRSS13 (transmembrane serine protease 13)
- TMPRSS15 (transmembrane serine protease 15)
- TMPRSS2 (transmembrane serine protease 2)
- TMPRSS3 (transmembrane serine protease 3)
- TMPRSS4 (transmembrane serine protease 4)
- TMPRSS5 (transmembrane serine protease 5)

Gene group: Scavenger receptor cysteine rich domain containing
Identifier: HGNC group 1404
